Organism: Homo sapiens
Source: Probes & Drugs

Targets (4):
- PTGER1 (prostaglandin E receptor 1): agonist; biochemical pActivity 7.45
- PTGER3 (prostaglandin E receptor 3): agonist; biochemical pActivity 8.18
- PTGER4 (prostaglandin E receptor 4): agonist; biochemical pActivity 7.4
- PTGFR (prostaglandin F receptor): agonist; biochemical pActivity 7.1

Compound: ENPROSTIL
